Phenotype: abolished mitotic cohesin loading
Species: Schizosaccharomyces pombe
Database: PomBase single-locus phenotype annotations
Description: A cell phenotype observed in the vegetative growth phase of the life cycle in which cohesin loading does not occur during the mitotic cell cycle. Cohesin loading is the topological linking of a cohesin ring complex to chromatin.
Identifier: FYPO:0005556
Synonyms: abolished cohesin loading during mitotic cell cycle; abolished cohesin loading during vegetative growth; abolished mitotic cohesin association with chromatin; abolished mitotic cohesin localization to chromatin; mitotic cohesin loading abolished
Parent terms: is a abnormal protein localization during vegetative growth; is a abnormal regulation of molecular function; is a abnormal cohesin loading

Genes whose perturbation gives this phenotype (2):
- psm1 (cohesin subunit Psm1): psm1-WA (amino_acid_mutation, Not assayed or wild type, Enzyme assay data) PMID:24291789
- psm3 (cohesin subunit Psm3): psm3-KKQQ (amino_acid_mutation, Not assayed or wild type, Enzyme assay data) PMID:26687354; psm3-WA (amino_acid_mutation, Not assayed or wild type, Enzyme assay data) PMID:24291789
